# Subependymoma

Organism: Homo sapiens
Source: Enrichr library Rare Diseases AutoRIF ARCHS4 Predictions
Set type: genes associated with a disease
Resource: https://amp.pharm.mssm.edu/geneshot/

Genes (200):
A2M, ABL1, ACAP3, ACIN1, ADD1, AFF4, AGPAT3, AGT, AKT1, ALDH4A1, ANAPC2, ANKRD52, AP2B1, AP3D1, APP, ARFGAP1, ARHGAP35, ARHGEF10L, ARHGEF11, ARHGEF17, ASXL1, ATN1, ATP2A2, ATRN, ATXN2L,
ATXN7L3, BAG6, BCAR1, C4A, C4B, CARM1, CCAR2, CD81, CDC42BPB, CDC42EP1, CENPB, CHMP4B, CIC, CLIP2, CLPTM1, CLUH, CMTR1, CNOT12, COL18A1, CTIF, CTNNA1, CTNND1, CUEDC1, DAB2IP, DAG1,
DDX42, DENND5A, DOT1L, DVL1, DVL3, DYNC1H1, EIF4G1, EPB41L2, EPHX1, ERF, EXOC7, F2, FAM168A, FAM168B, FBXL19, FMNL2, FSCN1, GANAB, GBF1, GCN1, GLUD1, GNB1, GPC1, GPR107, GPT2,
GRINA, GTF2IP4, GTF3C1, H6PD, HCFC1, HDLBP, HIRA, HNRNPUL1, HS6ST1, HTT, HUWE1, INF2, INPPL1, INTS1, KDM5C, KHSRP, KIF1C, LAMB2, LAMP1, LARP1, LLGL1, LMNB2, LRIG1, LRP1, LRP5,
LSS, MACF1, MAP4, MAP4K4, MAPKAPK2, MCM3AP, MEGF8, MINK1, MPRIP, MTCL2, MTSS2, NACC1, NACC2, NCOR2, NDST1, NEURL4, NFE2L1, NFIX, NOMO1, NOP9, NPLOC4, NUCB1, NUMA1, PCDHGC3, PFKFB3,
PHRF1, PKD1P1, PLCG1, PLEKHM2, PLXNA1, PLXNB1, PLXNB2, POLR2A, PPP6R2, PRPF8, PRR12, PRRC2A, PRRC2B, PTMS, PTPN11, PTPN23, PTPRS, QKI, RAD23B, RALGDS, RP11-958N24.1, RPTOR, RRBP1, SAMD4A, SBF1,
SCAF1, SCRIB, SDF4, SEC16A, SEC61A1, SELENON, SENP3, SEPTIN9, SERPINF2, SKI, SLC12A4, SLC39A14, SLC39A7, SLC4A2, SMG5, SMG6, SNRNP70, SORT1, SPAG9, SPSB1, SPTAN1, SPTBN1, SRCAP, SREBF2, SRRM2,
SUPT6H, TAF15, TAOK2, TBC1D9B, TIMP2, TJP2, TMEM63B, TNPO2, TRIO, TRIP10, TRIP12, TRRAP, TTYH3, U2AF2, UBE2H, UBR4, UPF1, USP19, VAV2, WNK1, ZC3H7B, ZCCHC24, ZDHHC5, ZFP91, ZSWIM8
